# D-serine biosynthetic process

Organism: Gallus gallus
Source: Gene Ontology annotations
Aspect: biological process
Evidence codes: IBA biological aspect of ancestor; IEA electronic annotation

The chemical reactions and pathways resulting in the formation of D-serine, the D-enantiomer of serine, i.e. (2R)-2-amino-3-hydroxypropanoic acid. D-serine is often formed by racemization of L-serine.

Genes annotated directly (1):
- SRR (serine racemase): involved in, IBA; IEA

Identifier: GO:0070179
Synonyms: D-serine anabolism; D-serine biosynthesis; D-serine formation; D-serine synthesis
Parent terms: is a amino acid biosynthetic process; is a non-proteinogenic amino acid biosynthetic process
